Organism: Homo sapiens
Source: Harmonizome dataset CTD Gene-Disease Associations (part 2 of 2)
Set type: disease
Association: gene-disease associations by manual literature curation
Measurement: association by literature curation

Genes, continued:
PNN, STARD4, TRAF3, LYPLA1, PLP1, DDR2, GPR137B, PLEC, GOLGA4, MYBL1, COX7B, PAK3, S1PR3, C6, PNPLA8, TNIK, ATG7, S100A13, GNL3, TSC22D3, CFTR, IL24, ALDH3A2, F2RL1, HSPA1L,
APOD, ECE1, MAPK10, THY1, SMAD4, TPM4, OSGIN1, MYBL2, HNRNPA2B1, TNFRSF1B, PSMB5, CNR2, RPL6, GPD2, ACOT2, RBL1, SLC36A1, VPS13C, SAP30, SHANK2, HLA-A, CD247, TSPYL4, NECTIN3, CARHSP1,
MRPL15, COX6C, COX6A1, ERCC8, SLC6A12, HOOK1, VPS29, CERS4, EDN2, CUX1, RREB1, GRK3, NEK6, FUT7, MED30, FER, PFN1, ASCL1, TFCP2, RIOK2, FGF8, FNDC3B, ATP1A3, TIPIN, SLC30A6,
NUDT4, IFNAR1, TREM1, SRSF7, PIGR, CLTC, TSSC4, SART3, BRMS1, ARAF, NGEF, CYP39A1, TMLHE, NTM, NAT1, GNPNAT1, CEP97, LSS, RRAD, HPGDS, N4BP2L1, KCTD12, HOPX, PTPN3, F13A1,
MYL2, PPRC1, ETNK1, CCT7, H1-10, GSPT1, BST2, MAT1A, KRT10, SHC1, VASP, LMNA, FDPS, DPYD, CAPZA2, B4GALNT1, SEC14L4, SCFD1, KIF21B, TRIM26, MAP4K5, ACAD8, PGGT1B, RAD52, MRPL24,
RASSF7, ABHD14A, MDFIC, GOLGA3, PLEKHG3, FPR2, MRPL1, SIN3A, DESI2, APOLD1, VCPIP1, AIMP2, USP47, MYO5C, RASA2, TFAP4, PGR, AURKA, ACADM, ITGB4, IL15, FHL2, FHL1, EGLN3, UPP1,
TTK, DECR1, PPP3CB, AEN, ANTXR2, ACADSB, TSLP, PYGB, MID1IP1, FTCD, PZP, AJUBA, SLC67A1, RPS10, CCR6, SPC24, IL12A, CISH, DUT, SDC2, ACAT1, CBR1, PSMB7, NCOA4, CD52,
BSCL2, PSMD4, RPA1, DHODH, TNFSF4, PRKAB1, DDT, SYNJ2, GAS7, SAA2, PPP2R2A, RRS1, JPT1, NFYB, UBE2D3, GGH, MTHFD1L, ENPP3, CLIP1, WNT4, FEN1, NDRG2, CYB5A, SYT7, PCSK4,
WDR19, IGSF8, RNF125, RPS25, NOP53, EVA1A, MYF5, TM9SF2, ACVR2A, CEP70, SLC66A1, KCTD1, SLC49A4, EYA3, MICA, SETD4, MYO9B, RBM38, SPEN, PPP2R3A, THRAP3, TSGA10, NXPH3, ARFGAP2, USP25,
TERF2IP, FRAS1, ACOT1, GABARAPL2, METTL3, RCSD1, PLEKHJ1, SRMS, SELENOI, BGLAP, CYP4B1, SDC1, OPRD1, PTX3, TBX3, NISCH, CYFIP2, VAV3, MAP4, ADARB1, EFHD1, NANOG, KCNK1, ATP5F1D, FZD4,
IL10RB, SNX10, TCF3, DPYSL3, DAXX, TJP2, H4C16, CACNA1A, SLCO3A1, IRF6, SEPHS2, KCNH2, MGST3, RACGAP1, KLK3, EVI2A, ADAM8, SLC13A2, SCPEP1, PPP1CA, GBP1, VGF, PFN2, MRPS6, BPNT2,
CREG1, FRZB, ATP5PD, MRM3, NSG1, TPCN2, ATPAF1, MARCHF2, MYBPC3, PPIL4, SEMA3C, PCSK1N, ARID1A, DENND2D, NDEL1, TBX2, ZFTRAF1, NRARP, FBXL5, ANKH, TBC1D8B, UBE2M, NDUFA9, VEZF1, SUZ12,
NARF, STK24, UBE2E2, GPSM1, ST6GALNAC5, NFKBIZ, AOX1, EMP2, CBX5, GART, FZD1, RIOK3, RARRES1, CCPG1, SLC16A10, RANBP1, PLCB4, MYO5A, SULT2A1, NR1H4, GNMT, CTSK, ACAT2, ACP5, GBP2,
H2AC18, REC8, ASH1L, IMPDH1, GREM2, MYRIP, EPHB4, GMPPA, MMP23B, SPEG, PKN2, LMO2, RAB1A, TXNDC5, TLE2, CNMD, TRIP10, HUS1, CYP2A6, TP53BP1, GPR6, GRID2, GSDME, LGMN, GNE,
PINK1, RPL7, PMEPA1, MAPK13, NR2F6, MAP2K5, CRK, ETFA, FSCN1, BMP8B, TMT1A, TGFBR3, FCGR2A, RUNX3, GLI1, SOAT1, RPS2, THRB, ADORA1, IRF1, F10, LOX, ZNF536, CBR3, NEFM,
MYB, PECR, ACSS2, NASP, RAB14, DDIT4L, PTPRK, PSMC3IP, PPP2CB, ITPR3, SYT4, ADCY1, LIN7B, NTNG1, MSRB3, DYRK3, FGF4, PRPF40A, MED10, GUK1, HLA-DRA, ARID4A, CABYR, SPAG4, TMEM47,
ANO3, APBB1IP, NANS, LHX6, PBX3, YKT6, UBE2S, TNNT2, EDNRA, NPC1, FCER1G, TPP1, PTMS, UQCRC1, CARS1, GZMB, PRKAR2B, PDHB, KRT14, ACAA1, DLG1, PER3, SELP, LIPC, GABRB2,
CD86, LGALS3, CFB, SMAD7, TACR1, CALM2, RGS1, IFI30, QSOX1, MT1H, PUS3, OTX2, IFNGR2, KRT80, HAO2, VPS13B, EHMT1, PLCL1, MXRA7, CR1L, NEDD8, CSRNP2, CLEC4D, TMEM50B, GNG4,
TRRAP, ZKSCAN1, GDPD1, NFX1, FEM1C, EPHB3, NAPA, VARS1, UBE2V2, QKI, CETN3, RHOBTB2, RGS20, PRPF38B, PES1, SP110, SCAF8, PRR18, MAP1S, SFSWAP, RINT1, RFX1, SPICE1, PGLYRP2, UHRF1,
NGFR, FADS1, PCK2, ACTN1, NRP2, CXADR, SERINC3, CAV2, CSAD, DMBT1, IL10RA, PGM1, SLIT2, KAT2B, ETV5, TTC3, DLAT, MBL2, PPP2R1A, SUCLG1, IFNB1, NTF3, DCX, MRPL13, RAB5B,
APBB1, OAZ2, LHFPL2, AP3M1, GAB2, LAT2, SH3YL1, SLC25A24, NXN, AXIN1, GNG12, VAMP4, ASB13, RAB12, PRICKLE2, FPR1, PAK6, CUL5, SSBP2, PCMTD1, KIFAP3, RCL1, H19, KRT7, IL1RAP,
INCENP, RRAS2, CACNA1C, NIBAN1, AKT2, SMARCA4, IGFBP4, GSTM5, ERBB3, KYAT1, WFDC2, COL12A1, DPYSL2, IL2RB, ASPA, TP73, MTSS1, PGRMC1, VDAC2, SLC29A2, HNRNPC, SKP2, NR4A3, ARPP21, GAS6,
DLGAP4, WNT10A, MRPL18, CD99L2, EEA1, DCAF8, LARGE1, KLF3, REST, METRN, STAMBPL1, RSL1D1, CUX2, FNIP1, POU3F1, DDX39B, EVI5, WWC1, MTA1, DNAJC1, GYPC, SH3BGRL3, TCP11L2, TM6SF1, PEX3,
FYB1, UIMC1, PHLDB2, ATF7IP, TBCE, YPEL2, EPYC, LINGO2, ABLIM2, RRP1, COPS6, SPIRE2, PAOX, ASPHD1, AASDHPPT, MED18, KLHDC7A, ADRB2, DCXR, HMBS, SIRPA, CDH13, PRKACB, AKR1A1, CEP55,
ADH7, SFTPC, CNN1, CNN3, TES, PPP1R1B, EIF4A2, PAK1, PTN, BLM, HPSE, NR1D1, COL4A1, KCNA1, ULK1, AXIN2, NRXN3, SLC39A11, GRIN2D, SLC30A7, RAP2B, TRIAP1, GCA, RPS9, NPC2,
GBX2, GLTP, VHL, IMPACT, ZHX2, CLPX, GNG2, WNT2B, TAF9, MMP19, APLP1, LOXL2, NSFL1C, CTDSPL, FBLIM1, HIPK1, SLC39A4, ERMP1, TINAGL1, DYRK1A, SEPTIN9, GAS1, BAZ2B, JADE1, TPT1,
SNU13, PTH, PSMB2, TXNL1, EDN3, PEX11A, AHSG, SLC25A25, MAFK, GABBR2, BCAR1, CAMK4, GRN, KLF10, BRWD1, MIR204, TERT, YES1, IL12RB2, PLEKHA1, SEMA4D, ADSS2, MEIS1, ACTN2, FLRT3,
SMARCC1, NUDC, MAP6, RMDN1, SORCS3, GLG1, SIGIRR, ZFP64, FZD6, FZD8, LPAR2, USPL1, WAS, MUM1, UPP2, GNAL, UBE2K, H2BC12, MFAP2, GFOD1, SEC23A, PRKAG2, DVL1, PPM1G, GPSM3,
PIP5K1B, APH1B, CD2AP, WDFY3, MARVELD3, PDCD2L, GZF1, ITGB6, TGM2, ADCYAP1, NPPB, SRSF2, NSDHL, GINS2, TIA1, SCNN1A, SLC22A3, MYD88, MT-CO1, DRD4, SLC7A2, PPL, UBE2J1, HAGH, GDI1,
SSRP1, GPC4, PRMT2, AUTS2, NDC1, BLVRA, LIMK1, UAP1, ATOX1, RHPN2, CD2BP2, HSD3B7, IRAK3, COBL, SEPTIN4, PCOLCE2, PLEKHO1, PTPRS, PTP4A3, ST3GAL4, SYT12, COL13A1, KCND3, TSPAN5, SEM1,
STX1A, ITGB3, RET, PTGES, BCLAF1, RBM3, ADK, CSF3, RUFY1, ZCCHC14, ARHGAP25, ADAMTS12, PPP4R2, TBC1D5, NUDT12, HP1BP3, PIGH, CPNE7, UBA6, MAML1, CPVL, SALL1, CLASP1, MFF, ZDHHC6,
CELF4, GSPT2, RPS12, ASB7, KDM1A, PBLD, KDM2B, WDR4, FXN, TCEA3, PALMD, MACROH2A1, PIN1, PIK3R2, RBX1, FARS2, ATP2A3, CTPS2, GNAZ, CIT, TSC22D2, SGK3, TREM2, CYB5R1, COL4A6,
FEZ1, FNTA, FAR1, KCNAB1, MORF4L2, TMEM106B, SFRP1, SNAP25, GRB2, TMPRSS2, PSMA1, NPR3, TNS1, DLD, SLC16A6, FADD, FGG, FKBP1A, SERPINA3, BARD1, AOC1, FBLN1, SLC16A3, IRAK1, TMEM97,
PNPLA6, TIAL1, ZFHX4, IFI35, SLC38A1, TMTC2, CLYBL, FAM20C, DARS1, POLE3, PIP4K2A, CSF3R, DDX1, AP1S2, EPN2, WNT5B, CREB5, SESN3, CD3G, ALDH8A1, LZTFL1, CNN2, ATG12, NEAT1, EHD3,
MN1, AKR1C3, RPS14, IRF2, SERTAD2, CSDE1, TSPO, AIMP1, KDM4B, SERPINA1, AP1G1, RPL21, WARS1, COL5A2, HADHB, ALDH7A1, SRSF1, ACLY, H2AC4, IL5, TSPAN14, MIR181C, CCDC136, GIMAP5, TRNP1,
USP6NL, MIR10A, GRIP1, UROS, SH3GL1, PCGF1, YLPM1, TRPC2, DOLPP1, CHCHD7, DENND5B, PSMB1, PC, GABRB1, PSMA2, PSRC1, SLC6A9, HTR3A, RAPGEF2, MALT1, DPT, KRT4, PRP4K, DHRS4, IDH3B,
JDP2, RB1CC1, GPM6B, ZFHX3, PLCD1, SPRED1, SYNPO, CCAR1, NUP210, ARHGAP22, CYP46A1, SCLY, ATP6V0D2, AHSA1, ETF1, PAIP1, WDR26, ST8SIA4, CCDC80, PIPOX, CRIM1, DTX4, NTHL1, SEPHS1, GSTA5,
LPAR1, PVR, OSMR, ADH4, PCDHA11, NLRP7, COLEC10, TSSK6, TSHB, RAB5A, BPTF, SMTN, IRX3, BMP5, SHISA2, RBM12, THPO, MACROD1, ADCY9, PLD3, PTPN21, UBE3A, ABHD3, UPF3B, MAP3K4,
MAGED2, EVL, ELK3, TPBG, NDST1, CLOCK, PSAP, BHLHE40, SFTPB, HAS2, GNAI1, NPPA, HBB, LRRC28, ELP4, LSAMP, HOXA7, RIPPLY3, WNT7B, RAB7A, LGALSL, MRPL53, SCMH1, ZRANB1, TMEM229B,
CDX4, SLC25A17, MORF4L1, CYP4F8, GRID1, POU4F1, SLC4A8, FCHO2, MKRN2, RABGGTA, RGS18, CSNK1G2, DLG3, ADAM23, LUZP1, TMEM59L, TENT2, POLR2H, SH3D19, ARL8A, SLC41A3, RPL7L1, TRIM39, IL33, PAPSS2,
CA3, SLC6A8, MVP, TEK, LRP4, ABTB2, TOMM40, ME3, NPAS2, EFEMP2, EPHB2, LGR5, TDRD7, GPI, KCNB1, PDLIM3, LTBP4, FNTB, LACTB2, RPS5, HEY2, SEC62, CDV3, KRT17, TPX2,
APOA2, VIP, LPCAT1, SYT1, CDC42EP3, TUBA1C, PKIB, MPZL1, BAG2, HLA-C, NUP88, LPP, STAG2, PITX2, SYNGR1, ACVRL1, PLPP2, PDLIM5, FUCA1, JAG2, CHRNE, FGD4, FLT3, TIMM17A, IL12RB1,
RTKN, GPX7, RFC3, SLC1A4, SLC22A2, SELENOF, TRIM8, ISL2, EDA2R, SOWAHA, ITPKB, NCAN, MIR99A, HLA-F, ATF6B, KBTBD2, KDM2A, F2RL2, RAB22A, TAF6, ALG9, CCDC28A, POFUT2, CORIN, DPF3,
RALGPS1, GGT6, RAB11FIP2, PRRT1, XRN1, AMOT, SEMA4F, TSN, ERP29, MAFG, PARK7, UGT2B17, CTSE, VEGFB, LGALS7, H2BC9, HES5, HIBCH, PCCA, PITPNC1, NFYA, IP6K2, PPIC, EXT1, MAPKAPK3,
F11, PXMP2, GALK1, DACT2, SLIT3, CENPM, TJP3, AMD1, ADAMTS9, OSBPL1A, TUFM, ACOT4, COX8A, RAD18, ATP7A, LYN, CDCA8, SORD, ECHS1, SREBF2, RNASE4, A2M, ENO3, ADCY6, PFKP,
KCNMA1, DHRS9, SIRT3, HMGA1, TUBB6, RPS15A, RCAN1, MARCO, PPP1R14A, DNAJC12, PRDM1, ASGR1, PMVK, SARS1, PSD3, PRICKLE1, KALRN, NAB1, CD93, UCK2, KLF12, TINF2, PRKCQ, FRMD4A, GPR183,
RNF17, ARMCX4, RP2, SUGP2, FXYD7, COQ6, MARCHF6, WDR11, IPMK, DCAF6, PHF21A, MIR10B, TBCK, TMC7, ZFAND3, GTPBP3, PFDN4, SLC39A3, ATG10, ELL, BTAF1, ZBTB22, TBC1D7, DYNLRB1, LMTK1,
IK, NFASC, BTBD3, MPDU1, RNF170, DOCK5, GAL3ST1, MORC4, TBC1D2B, PRDM16, PRPF39, MTMR9, ADPRS, CCR1, SPC25, SNCG, NUP153, CPD, GABRD, GNB2, CD3D, ZAP70, OXT, HMGN2, ANKRD10,
SIRT2, MACF1, RHOBTB1, ANTXR1, POLD4, AVPI1, POLE, DDAH2, CSNK2B, TRAF5, YY1, SERP1, MBNL1, CUL3, CDCA3, IDH2, OLR1, PDE5A, ALDH1A2, CDO1, SLC22A8, MYH6, NTSR1, LGALS2, ATP6V1B2,
TDG, HNRNPAB, KNTC1, DLL1, UBQLN1, RABGGTB, FOXP2, CSTF3, KIF1A, DBT, FLOT1, NCEH1, UTRN, LATS2, MOGAT1, VAMP8, TEF, ARHGEF3, YARS1, ACP3, MEX3B, GABARAPL1, NUP58, SRPX, HIVEP2,
MAP3K14, SLC30A4, AKAP17A, DLK2, SNCAIP, SAMD8, KLHL27, FBXL3, TESK1, NCAM2, AP3S2, NBEAL1, SURF6, ADH6, CNOT6L, TASOR, RPL23A, EFNA2, LUC7L2, FBXL7, RPL36A, WSCD1, CCDC93, TRIP11, PIM2,
RAB34, EPB41L5, DENND2C, ELAC2, MKRN1, NUDT16L1, MTERF3, OSBPL5, G3BP2, PIGK, IFI27L1, STAM, LRRCC1, RNF186, DPP6, CXCR2, MUC5AC, F7, ABCB4, SOD3, FGFR2, UBE2L3, FOXP3, CHGA, ATXN3,
IMPA1, CPEB2, CD53, SYN2, RHBG, AGPAT3, PPP1R3B, ARID5B, PLXNA2, COX17, SARDH, NUDT1, HMGCL, MERTK, ESM1, RNPEP, ZYX, ARHGAP18, SLC41A2, HJURP, TAP1, ZWINT, CD40LG, IRF7, ACSL3,
STAC2, UBA52, DLX2, RASL11B, HNRNPL, NSD3, TMEM204, GNA12, APPL1, TBPL1, VAPA, EXOSC2, SLC7A8, CMPK2, CCNH, RIGI, DDX52, SLC38A4, CTPS1, SDF4, PMF1, CYLD, SLC16A7, CACNA1D, LMAN1,
ZBTB2, SUPT3H, HDGFL3, FAU, FAM107B, PSPH, SUCLG2, SFTPA1, CHST8, UNC50, PWP2, CHCHD2, SNRNP200, RSF1, MAD2L2, MRPS16, UBL5, SWAP70, COIL, DEF6, RHOH, OGFOD1, HOXB2, KMT5A, SENP7,
P4HA2, TRIM33, ALDH4A1, CCDC117, PKNOX2, HYI, KCNG1, FAM171A1, ST3GAL3, RBM43, GPRASP3, MELTF, USP4, OPALIN, INF2, RNF152, GABARAPL3, ZSCAN22, KIRREL2, SPIDR, CDNF, LBP, E2F8, EEFSEC, SH3KBP1,
SLC25A37, RPL5, PLAA, DACT1, GLB1, CAVIN2, ECM1, MAPK12, LTBR, RDH11, SPRY4, SACS, L1CAM, DTYMK, TSPAN8, TYMP, AGER, NOP56, PRDX3, RBP4, LIMA1, FGL1, PTPRG, FBN1, MAD2L1,
MGAT3, PARP4, GATM, RXRB, BMP7, TUBB4A, KLRK1, CYTH1, ETFRF1, TPCN1, COMP, HKDC1, PRSS1, CCDC51, DHPS, AP3S1, RAB25, PIGC, RRAGA, MSH5, LTN1, UBAC1, HERC1, PPHLN1, GABRR1,
GLOD4, CNPY2, AKIRIN2, MRPS25, NIPSNAP2, RUFY2, MAEA, ORMDL2, RASIP1, CYRIA, REPIN1, DLL4, BCL7A, BLK, MOCS2, MED27, EPM2AIP1, GSE1, NOB1, TAF12, RBM19, RIF1, DKK3, SYN1, CSF2RB,
APRT, ARRB1, CRELD2, KLKB1, PSIP1, GULOP, GLS2, SRSF3, RPS15, CYC1, ELOVL2, ATP2A1, PLP2, BAAT, BLNK, RCAN2, FCGR2B, CYP2B6, IDO1, PROC, NBL1, INMT, NSD2, AFF4, HCK,
SLC6A13, RECK, FBXO30, SVIL, GLRA1, NABP1, RBM39, DPYSL4, SERTAD1, IL17RB, IQGAP2, KCNQ2, ACTN3, ITCH, NAT8, ITSN2, TCEA1, ACBD5, SETMAR, CIB1, SETD6, EXOC2, CLCC1, HAP1, TTC7B,
RDH5, STMN3, MPHOSPH9, PPP1R14C, ISLR, SUCNR1, WDR47, LAPTM4B, SOWAHC, YTHDF2, IFI16, CPT2, GTF2A2, IFT57, PRPF18, MYL3, IKZF2, SCAPER, IL15RA, DYM, KCNT1, NOP16, MRPL30, PCMTD2, HSPA12A,
PELI2, CSGALNACT2, DPP8, HPS3, SLC8B1, IGSF11, EPC2, PRF1, ITGA7, PLA2G6, HNRNPA1, PRIM2, HSD17B11, SKAP2, IREB2, LAMP3, RHEB, ITIH4, CACYBP, RAD23A, CCS, DLC1, CTSC, FBP1, SYPL1,
EPHA5, SIT1, LIN28A, MIR379, FRS3, CCDC97, ZNF394, SLC26A10P, RIC8A, KIAA0930, TMCO4, BICRAL, CXCR1, DIO1, NTS, RASA1, RPS27, HNRNPU, TM7SF2, ALDH18A1, COL8A1, PSMC6, ATP2B2, BAZ1A, CHRNA4,
KIF3B, REM2, SOS2, RABGEF1, COMT, CLEC4F, NSD1, SPTLC3, KCTD5, NKD2, TENM4, LMO1, PRELP, MNT, NEK1, VPS41, PLEKHO2, E2F6, DMXL2, DNMBP, CDADC1, GTF2H2, FAHD1, CERK, PCMT1,
TCIRG1, TBC1D15, SPIRE1, CERS5, PLSCR2, H3-3A, TSPAN33, VAPB, FZD3, GALNT11, GRWD1, PGM5, KLHL23, DBNDD2, SMARCB1, MICB, SUSD3, ARHGEF18, TXNDC9, TRIM36, INPPL1, LIPH, SRPX2, RBBP9, AFDN,
ERI2, MRPL33, OPN3, TSPAN3, CD83, CYGB, CBL, MDM4, DUSP8, H6PD, LRAT, GNA13, ABHD4, FADS3, TSC1, DHRS2, STEAP4, EPS8, ARPC1B, SERBP1, PTH1R, PLA2G2A, HK2, BDKRB2, ABCB11,
CCDC177, CCK, HSD17B2, PCSK6, RIPK1, MKNK2, FZD7, POLG, ACADS, GK, FBLN5, CMBL, ALOX12, THBS2, MASP1, RPL23, STK39, PLXNB1, BTK, PRSS12, ATRN, SYT5, HEG1, CLIC6, RAD1,
RBKS, EIF3I, POLE4, MIR200C, EXOC3, EPHB1, H2BC14, VRK2, SEC13, LILRB3, CPNE3, ARHGEF1, MYL11, STAM2, AIP, CLDN6, MSRB2, OPCML, STK25, UNC119, MLX, PPP1R13B, WDR18, HK3, EED,
ZFPM2, KAZALD1, CTNNA2, APBA3, RTN4RL1, LONP2, MPP1, DR1, TNNT3, UTP20, CDC37L1, S1PR5, MNAT1, ATG3, SUGT1, CD55, HAMP, CPT1B, PDX1, DCT, BASP1, GRK5, ELL2, EIF1, NAB2,
CDA, TIMELESS, IQCE, PHLPP2, NEUROG2, AKR1E2, CNTN6, TRIM10, SOWAHB, CFAP97, AAAS, SSR4, HAVCR1, RBP2, MIR146A, UGT1A5, COL10A1, SLC2A6, KIDINS220, HLA-G, RIN1, FAM149A, NAPEPLD, CD27, ALDH5A1,
MTPN, COPS4, MBTD1, ZC3H13, SPG7, AMFR, TULP3, TNFRSF10D, ATP6V0D1, SLC38A10, CLN3, DCLRE1C, CLCN7, GANAB, SENP6, MED14, ENPP5, IL4I1, BLMH, UBAP1, MTMR7, MIP, RASAL2, CELA2A, MAGI2,
ST6GALNAC4, ASXL2, PDHA1, CTSA, HNMT, RICTOR, DNAJC15, ERO1B, KLF1, ALDH1L1, ARHGAP45, UBB, ATP6V0B, PLEKHH1, MYCL, AHSA2P, ANGPTL6, MMP17, PXK, SSPN, ABCA3, MRPL23, RASSF3, CDC73, KIF22,
IVD, NR1H2, BCAR3, SOX6, CLNS1A, SLC22A12, FIGN, LRRC8C, BCL10, TIMM10, IDE, SOCS6, ATP5MC1, IL17A, COX5B, SCT, AZIN1, CHI3L1, FZD2, PCDH7, MRE11, KCNJ8, CCL1, SRGN, SIGMAR1,
MYLK, INHBE, KRIT1, SEPTIN7, MOBP, UBA1, EPHA3, PREB, CEBPZ, GPBP1, HDAC7, SPATS2L, LAD1, CLCA2, PTBP2, MANBA, SH3GL3, CHD9, DET1, AIF1L, CUL4B, MAPRE3, REG3G, PTGFRN, DMTF1,
RNMT, ARHGAP10, MYH3, LRP6, CDYL, TMEFF2, FBXO31, NFS1, PDCD10, WDR72, DDX10, CIB2, GEMIN6, SLC25A29, NDUFB4, MAS1, RAB24, RPL30, LRRC8D, AGTR1, BICD2, SH3BP2, NUTF2, JAG1, TP53I3,
NBN, RAD51C, MT1F, LXN, GRPEL1, MSN, ALK, PMP22, CALM3, PFKL, SLCO2A1, LOXL1, RHOC, DIO3, RPL13, ISYNA1, ZNF552, SLC17A8, H4C12, HEMGN, POLR3GL, EPB41, FOXL1, SHANK3, MCCC1,
EBPL, OBSL1, BAP1, BPI, RHEBL1, ASAP1, RORB, GOLT1B, EIF3G, ECD, GRIK3, ATP6V1C2, CD22, GALK2, APPBP2, TENM2, NMNAT2, SH3RF1, SAMM50, KDM6A, PHKG2, SLC30A8, PDZD2, KHNYN, DMPK,
SRP9, ABCA9, CNOT10, ZMYM3, CCNL2, PTCH2, COBLL1, KLHDC4, DEXI, TRAK1, TEAD1, DMRTA2, FGFR1OP2, DNASE1L1, TYSND1, XK, CNKSR3, STK38L, ULK2, NUP98, TCEA2, PALM2AKAP2, EIF4ENIF1, USO1, FUT4,
CELSR3, POPDC3, POLR1H, AGFG1, ZNF354A, SEPSECS, VAMP5, TTC39B, AP4S1, ATE1, AIG1, TRIM14, KBTBD11, PTPRU, SH3PXD2A, HSBP1, MUSTN1, SLC2A8, ANKRD17, CYP2U1, UGT1A9, DPP4, CYP51A1, HOXA1, ADORA3,
PRKACA, EGLN1, CCT2, FLNA, CYP2C19, CDCA5, TMSB4X, RFC4, ACOX2, MYLIP, SMC4, CROT, SIK1, LAMA3, SLC2A4, C3AR1, SULT1B1, HS6ST2, PSMD2, LIG4, PLAAT4, EYA4, EIF6, MIR200B, FKBP3,
RAPGEF3, CBLL1, ZC3H12A, RPS26, TRIM54, NUS1, FASTK, KCNS3, VIL1, HLA-E, IPO7, TRPM8, OSER1, CSTF2, STEAP3, CPSF6, GFPT2, UBE2A, RAB3A, PCBD1, SOX13, ZC3H11A, SOX5, TRIP12, BEX1,
MND1, INSM1, P2RX5, OAZ1, PLXNC1, TTLL12, RNF34, RNF6, RCBTB2, RNF213, GOLGA2, TRMT1, DDX3Y, GPCPD1, DYNLL1, CDH11, JUP, GNAQ, ANGPT2, SMC2, DDC, VDR, XIST, LIMS1, RAMP3,
RPL7A, AVIL, AP2B1, ARPC4, F9, RALGAPA1, IFT25, ACOT9, CCR9, ART4, FKBP14, RFFL, NRIP3, BUB3, PNPO, TMED3, AHCTF1, MIR18A, ARHGAP24, SYTL2, CDCP1, SPINT1, GIT2, S100A3, NAGK,
USF2, SMARCD2, RAB10, TMTC4, NUAK1, DEPDC1, B4GALT6, NAA38, PLEK2, EMILIN2, FKBP11, XRCC3, MXRA8, IGFALS, NMT1, CCL22, KRT1, ME2, AK2, MELK, ATP1A2, FAM89B, MITF, CCN5, NPHP4,
POLD1, ATG5, WDR17, PODXL2, SYTL1, RUSF1, TENM1, PLK1, AMBRA1, SPAG7, ZNF146, NOP2, MYF6, TRIM41, DCUN1D5, HCP5, NTMT1, ZNF878, TIAM2, HSDL1, FOXK1, SDR9C7, MVB12A, GCK, LAMB3,
APOC1, IDH3A, CXCL11, RAB6A, GDI2, GLCCI1, ATP9A, ARF3, MTARC2, MIR22HG, GFM1, CTBP1, PITPNA, GABRP, MPP7, IKZF1, GDE1, TOR1B, CLEC11A, PDE7B, SEMA6D, LDHD, RALGPS2, ANXA11, OXR1,
CARMIL1, GPHN, FOXC2, MIR122, ST6GALNAC2, TCOF1, KIFC3, AGPAT4, INPP5D, LPGAT1, SLC35B1, LONRF3, PJA2, PPP1R15B, PITPNM1, ISOC1, PDE9A, TLR5, ORM2, GTSE1, ARRB2, AKR1D1, TBXAS1, SHCBP1, FGB

Set: Neural Tube Defects
any structural anomaly of or development of the hollow epithelial tube found on the dorsal side of the vertebrate embryo that develops into the central nervous system (i.e. brain and spinal cord) (Mammalian Phenotype Ontology, MP_0002151)
Link: http://ctdbase.org/detail.go?type=disease&acc=MESH:D009436
